GO term: leukotriene metabolic process
Species: Mus musculus
Database: Gene Ontology annotations
Description: The chemical reactions and pathways involving leukotriene, a pharmacologically active substance derived from a polyunsaturated fatty acid, such as arachidonic acid.
Identifier: GO:0006691
Synonyms: leukotriene metabolism
Parent terms: is a icosanoid metabolic process
Child terms with annotated genes: leukotriene biosynthetic process (15); leukotriene catabolic process (14); leukotriene B4 metabolic process (13); leukotriene A4 metabolic process (2)
Aspect: biological process
Evidence codes: IDA direct assay; IEA electronic annotation; IMP mutant phenotype; ISO sequence orthology; ISS sequence or structural similarity

Genes annotated directly (14):
- Dpep2 (dipeptidase 2): involved in, IDA PMID:12738806
- Tlr2 (toll-like receptor 2): involved in, ISO
- Mgst2 (microsomal glutathione S-transferase 2): involved in, IEA
- Dpep1 (dipeptidase 1): involved in, IDA PMID:12738806; IMP PMID:9560193
- Ltc4s (leukotriene C4 synthase): acts upstream of or within, IDA PMID:8706658; ISO PMID:8706658 | involved in, IEA; ISO
- Lta4h (leukotriene A4 hydrolase): involved in, ISO; IEA
- Tlr4 (toll-like receptor 4): involved in, ISO
- Alox5ap (arachidonate 5-lipoxygenase activating protein): involved in, IEA
- Abcc1 (ATP-binding cassette, sub-family C member 1): acts upstream of or within, IMP PMID:11238654
- Cyp4f13 (cytochrome P450, family 4, subfamily f, polypeptide 13): involved in, ISO
- Abcc10 (ATP-binding cassette, sub-family C member 10): involved in, ISS; IEA; ISO
- Mgst3 (microsomal glutathione S-transferase 3): involved in, IEA
- Alox5 (arachidonate 5-lipoxygenase): acts upstream of or within, IMP PMID:11867678
- Ncf1 (neutrophil cytosolic factor 1): acts upstream of or within, IMP PMID:11867678

Further genes annotated to more specific terms (22):
- Cyp4a14 (cytochrome P450, family 4, subfamily a, polypeptide 14)
- Cyp4f15 (cytochrome P450, family 4, subfamily f, polypeptide 15)
- Cyp4f18 (cytochrome P450, family 4, subfamily f, polypeptide 18)
- Cyp4a30b (cytochrome P450, family 4, subfamily a, polypeptide 30b)
- Pla2g5 (phospholipase A2, group V)
- Ggt5 (gamma-glutamyltransferase 5)
- Prg3 (proteoglycan 3)
- Fcer1a (Fc receptor, IgE, high affinity I, alpha polypeptide)
- Cyp4f14 (cytochrome P450, family 4, subfamily f, polypeptide 14)
- Cyp4a29 (cytochrome P450, family 4, subfamily a, polypeptide 29)
- Cyp4a32 (cytochrome P450, family 4, subfamily a, polypeptide 32)
- Alox12 (arachidonate 12-lipoxygenase)
- Syk (spleen tyrosine kinase)
- Cyp4a12a (cytochrome P450, family 4, subfamily a, polypeptide 12a)
- Cyp4a31 (cytochrome P450, family 4, subfamily a, polypeptide 31)
- Cyp4a10 (cytochrome P450, family 4, subfamily a, polypeptide 10)
- Cyp4a12b (cytochrome P450, family 4, subfamily a, polypeptide 12B)
- Ighe (Immunoglobulin heavy constant epsilon)
- Pla2g4a (phospholipase A2, group IVA (cytosolic, calcium-dependent))
- Camp (cathelicidin antimicrobial peptide)
- Cyp4f40 (cytochrome P450, family 4, subfamily f, polypeptide 40)
- Ptgr1 (prostaglandin reductase 1)
